Relations of Homo sapiens PNLIPRP2 in curated interaction databases, through Pathway Commons

PNLIPRP2 interacts with CLPS (HPRD) [PMID 15287741]; CYB5R4 (BioGRID) [PMID 33961781]; DCP1A (BioGRID) [PMID 33961781]; DCP1B (BioGRID) [PMID 33961781]; DDX46 (BioGRID) [PMID 22939629]; DDX6 (BioGRID) [PMID 33961781]; EDC3 (BioGRID) [PMID 33961781]; GRK6 (BioGRID) [PMID 33961781]; PLEKHG7 (BioGRID) [PMID 33961781]; PNLIP (IntAct/BioGRID) [PMID 28514442, 33961781]; SPRTN (BioGRID) [PMID 33961781]; TANGO2 (BioGRID) [PMID 22939629]; TGFB1 (BioGRID) [PMID 33961781]; ZNF436 (BioGRID) [PMID 33961781].